Set: protein import (GO:0017038)
Species: Caenorhabditis elegans
Database: WormEnrichr library GO Biological Process AutoRIF Predicted zscore
Set type: genes predicted for the term from their co-expression with genes already linked to it

Genes (200):
apt-9 cho-1 T04C9.1 arrd-18 R01E6.7 flp-1 unc-7 kcnl-3 exp-2 F46B6.9 tbc-8 F15A4.5 snet-1 pdf-1 nsf-1 unc-25 nssp-80 crf-1 zig-5 rpy-1 arrd-6 W05H12.1 mfsd-6 npr-43 prhg-1
F19C6.3 snt-4 dop-2 T07F12.4 F20A1.4 unc-58 rga-6 F28E10.1 cest-19 ptl-1 unc-9 dop-5 deg-3 pghm-1 npr-10 nhr-6 amt-3 unc-10 sul-2 Y54G2A.26 unc-79 ZC443.4 K09H11.6 nssp-70 dmsr-8
npr-7 jnk-1 rab-3 ilcr-1 lron-6 nrx-1 cah-2 cha-1 Y106G6G.2 VM106R.1 nrsn-1 npr-27 lgc-39 madd-4 mec-18 mgl-3 lgc-38 glb-13 tmem-132 mec-7 kin-1 dyn-1 K09E9.4 frpr-9 kcnl-1
T04A8.18 pde-4 ncx-4 cat-1 R02D5.6 npr-2 Y119C1B.3 flp-9 cab-1 H10E21.5 scd-2 marc-5 F25E5.16 F20D6.8 tyra-3 unc-103 lgc-41 sbt-1 F10E7.9 nlp-18 daf-37 egl-21 tbc-18 snt-7 pll-1
rimb-1 ZK721.3 sipa-1 T13A10.2 nlp-99 egl-36 cdka-1 W05F2.7 K11H12.9 H11E01.3 irk-1 lgc-57 drn-1 qui-1 lgc-56 unc-18 F22F1.3 ckk-1 gpcp-1 dmsr-5 pgal-1 pde-1 egl-47 unc-104 ZC581.9
T06G6.3 F54G2.1 unc-41 trk-1 acy-2 arcp-1 npr-3 glc-3 frm-8 nmr-1 R13H7.2 srsy-2 dmsr-3 T05H10.8 cmk-1 dop-1 kcnl-4 nep-11 pde-3 F32B5.7 clh-2 gpa-14 mpz-1 flp-19 unc-46
twk-17 unc-80 snn-1 unc-77 abts-3 lgc-58 npr-18 K09E4.4 ckr-1 kvs-3 cwp-5 T28D6.5 ida-1 lron-5 jip-1 lge-1 rbf-1 F54C9.7 seb-3 rgs-6 glb-23 daf-5 ssr-2 npr-25 mec-1
nlp-13 cal-4 npr-29 K02F2.5 npr-16 glb-25 T10G3.8 C03H5.6 nlp-14 frpr-2 dgk-5 glr-5 pdfr-1 dkf-2 mod-1 gpr-158 cpna-5 kvs-1 gbb-2 DH11.5 nca-2 B0361.4 gar-2 gpa-7 T27A10.2
